Gene group: MIA family (MIA)
Species: Homo sapiens
Database: HGNC gene groups
Description: References: PMID:18537677, PMID:27145272.
Identifier: HGNC group 1300

Members (4):
- MIA2 (MIA SH3 domain ER export factor 2)
- MIA3 (MIA SH3 domain ER export factor 3)
- OTOR (otoraplin)
- MIA (MIA SH3 domain containing)
